Chlorendic acid
Homo sapiens, Probes & Drugs

Targets (4):
- TSHR (thyroid stimulating hormone receptor): biochemical pActivity 4.4
- TGR: biochemical pActivity 4.85
- TDP1 (tyrosyl-DNA phosphodiesterase 1): biochemical pActivity 6.5
- ALDH1A1 (aldehyde dehydrogenase 1 family member A1): biochemical pActivity 4.4
